amide biosynthetic process (GO:0043604)
Caenorhabditis elegans, WormEnrichr library GO Biological Process AutoRIF Predicted zscore

Set type: genes predicted for the term from their co-expression with genes already linked to it

Genes (200):
R08F11.1, F47B8.2, cdr-6, Y73B6BL.31, cah-3, saeg-1, F42G2.2, unc-18, aagr-1, F42G2.5, R07E3.1, adah-1, glt-4, egl-21, PDB1.1, hmit-1.3, ncr-1, abts-3, nhr-45, lec-5, tpa-1, clh-1, dct-6, ndrr-2, pde-4,
nceh-1, tre-4, crim-1, clp-4, C26D10.6, hir-1, pmp-4, atic-1, npr-28, tax-6, dhs-20, bgal-2, ugt-2, vha-20, sesn-1, fut-1, dhs-2, ncs-2, C14A4.12, lys-8, rskn-2, dlk-1, lim-9, cdr-2, lin-18,
pept-3, aldo-1, klf-1, F32B5.6, aakg-4, glt-1, camt-1, sulp-7, F40F8.5, bcmo-2, srr-4, plc-1, sma-10, ZK1320.2, clec-65, bar-1, gob-1, gpd-2, ptr-13, cest-4, cyp-33C7, F21A3.11, unc-9, nlp-40, nspg-9,
frpr-5, kin-1, C05D2.8, T10B5.7, pgp-11, nhr-14, apy-1, C27H5.2, acy-4, B0303.11, gpcp-1, ZK470.2, kola-2, zyx-1, cyp-33C9, mbl-1, flp-6, ctsa-2, acl-12, egl-8, tre-3, mfsc-1, Y43C5A.2, hlh-30, F43D2.6,
nlp-14, nlp-13, bam-2, cpz-2, nkb-3, ipla-7, T02C5.1, snf-3, C08F11.13, tom-1, C05C12.4, fshr-1, ZK1290.13, ctl-2, swt-1, T28F3.8, vhp-1, math-26, pgp-3, nhx-4, ttr-25, T01E8.1, pxl-1, xbx-5, Y69H2.3,
mrp-1, unc-43, T19D12.2, bath-26, Y43E12A.2, kin-2, str-176, F47G3.1, ttr-46, K09E9.1, msi-1, ptr-24, C18E9.9, C54E4.5, ceh-18, tmem-184, F56F10.1, F35C8.5, gba-1, C34F6.10, tmbi-4, F21D12.3, faxc-2, R09B5.11, hif-1,
azin-1, ZK1055.6, ampd-1, mgl-2, scav-1, ivns-1, seb-3, F28C1.3, F44A2.3, itx-1, lec-3, gem-1, K07E3.4, rege-1, pfas-1, slo-2, cab-1, brp-1, T21C9.6, T12A7.2, zipt-2.1, gpd-3, flp-7, cest-26, catp-7,
ttm-2, nep-11, cyp-34A8, klp-4, F02C12.1, tps-1, T19D12.6, kola-5, F40A3.1, gcp-2.1, unk-1, pgp-9, nep-2, C07E3.3, K03A11.5, hpo-6, C25E10.5, egl-44, bas-1, F37C4.5, pbo-4, M28.10, cyp-25A2, zmp-4, kcc-2
